Organism: Homo sapiens
Source: Harmonizome dataset GeneRIF Biological Term Annotations
Set type: biological term
Association: gene-biological term associations from literature-supported statements describing functions of genes
Measurement: association by literature curation

Genes (7):
BLOC1S2, CASP1, CASP10, CASP8, HIP1, IFT57, REST

Set: hippi
